Organism: Caenorhabditis elegans
Source: WormEnrichr library GO Biological Process GeneRIF Predicted zscore
Set type: genes predicted for the term from their co-expression with genes already linked to it

Genes (200):
slo-1, nhr-157, unc-43, npr-2, daf-5, W05H12.1, seb-3, dyn-1, dyc-1, VM106R.1, glr-5, arcp-1, T28D6.5, dkf-2, unc-104, ncx-4, arrd-17, mec-1, acy-2, unc-36, sul-2, tba-5, egl-10, unc-103, unc-79,
K05F1.6, dgk-3, lron-14, daf-37, mig-39, rpy-1, hda-4, ida-1, kin-2, Y54G2A.26, twk-39, flp-1, nssp-70, F19C6.3, gar-1, cest-19, hif-1, inx-1, nhr-6, rimb-1, pghm-1, unc-64, unc-1, sol-1, gpcp-1,
npr-3, ubc-17, plc-1, tom-1, trk-1, ilcr-1, ZC581.9, ptl-1, nlp-14, rhgf-1, H01G02.3, nep-21, Y47A7.2, C03H5.6, pll-1, unc-18, gnrr-4, dop-5, twk-2, cfi-1, unc-58, npr-7, dmsr-1, nep-11, rgs-6,
rab-3, unc-77, dgk-1, snt-1, F54C9.7, aat-5, lim-9, cha-1, nlp-8, kin-1, unc-41, snt-4, cal-4, mgl-3, mpz-1, pkc-1, lgc-56, cpx-2, unc-7, egl-8, grk-2, amt-3, C26D10.6, cpna-5, tyra-3,
F20D6.8, F54E4.3, nrsn-1, cab-1, tax-6, nrx-1, tpa-1, F21D12.3, sad-1, nhr-1, egl-19, lin-14, gbb-1, lgc-46, dgk-5, dop-2, tmc-1, tbc-8, lev-10, unc-10, F10E7.9, syd-1, lgc-39, egl-21, aex-3,
DH11.5, mgl-2, klp-4, F54G2.1, madd-4, F28E10.1, frm-8, unc-16, T12A7.2, qui-1, drn-1, unc-73, gbb-2, trp-1, jph-1, pde-1, glb-25, trp-2, unc-17, pdfr-1, dmsr-8, jip-1, ccb-1, rbf-1, abts-3,
avr-14, bug-1, tag-180, unc-9, shl-1, C29H12.6, clh-2, egl-2, cah-6, ptp-3, eat-4, H10E21.5, camt-1, tbc-16, kcc-2, gpa-7, jnk-1, cdka-1, kcnl-1, pde-4, cla-1, M03C11.1, fmil-1, olrn-1, F32B5.7,
pde-3, sipa-1, mfsd-6, max-1, lgc-50, nep-26, lfi-1, prhg-1, marc-5, lec-3, pitp-1, unc-80, ckr-2, clip-1, gar-2, ZK265.7, frm-3, nanp-1, kvs-3, nca-2, glc-3, unc-13, atln-2, unc-2, klu-1

Gene set: synaptic vesicle recycling (GO:0036465)
